Disease: Halperin-Birk syndrome
Species: Danio rerio
Database: Alliance of Genome Resources disease annotations
Description: A syndrome characterized by structural brain defects, spastic quadriplegia with multiple contractures, profound developmental delay, seizures, dysmorphism, cataract, and optic nerve atrophy that has material basis in homozygous mutation in the SEC31A gene on chromosome 4q21.22.
Identifier: DOID:0070539
Synonyms: HLBKS; NEDSOSB; neurodevelopmental disorder with spastic quadriplegia, optic atrophy, seizures, and structural brain anomalies; SEC31A-RELATED CONDITION
Parent terms: is a autosomal recessive disease; is a spastic quadriplegic cerebral palsy; is a epilepsy; is a syndrome; is a optic atrophy; is a Neurodevelopmental Disorders
Evidence codes: IEA electronic annotation

Associated genes (2):
- sec31a (SEC31 homolog A, COPII coat complex component): implicated via orthology, IEA based on SEC31A (Hsa), Sec31 (Dme)
- sec31b (SEC31 homolog B, COPII coat complex component): implicated via orthology, IEA based on Sec31 (Dme)
